response to interleukin-1 (GO:0070555)
Mus musculus, miEAA, GO Annotations mature

microRNAs (1):
mmu-miR-142a-3p
